helicoid peripapillary chorioretinal degeneration
Homo sapiens, GenCC gene-disease validity submissions

Identifier: MONDO:0007176

Genes (1):
- TEAD1 (TEA domain transcription factor 1): strong (autosomal dominant, Ambry Genetics); strong (autosomal dominant, Labcorp Genetics (formerly Invitae)) PMID:419979 PMID:15016762; supportive (autosomal dominant, Orphanet) PMID:15016762; moderate (autosomal dominant, PanelApp Australia) PMID:15016762 PMID:17689488; 1 more
